# iodide transmembrane transporter activity

Organism: Xenopus tropicalis
Source: Gene Ontology annotations
Aspect: molecular function
Evidence codes: IBA biological aspect of ancestor

Enables the transfer of iodide ions from one side of a membrane to the other.

Genes annotated directly (1):
- mfsd8 (major facilitator superfamily domain containing 8): enables, IBA

Further genes annotated to more specific terms (1):
- slc5a5 (solute carrier family 5 member 5)

Identifier: GO:0015111
Parent terms: is a monoatomic anion transmembrane transporter activity
Child terms with annotated genes: sodium:iodide symporter activity (1)
